EXTL1 (Homo sapiens): relations recorded in MSigDB transcription factor motif sets

EXTL1 has its expression controlled by MEF2A; REPIN1.